# Ribavirin-Down Sars-Cov-2-S1-1

Organism: Homo sapiens
Source: Enrichr library Enrichr Users Contributed Lists 2020
Set type: gene lists contributed by users
Resource: https://maayanlab.cloud/Enrichr

Up-regulated or higher (79):
B2M, BIRC3, BLZF1, BST2, CCL20, CCL5, CD274, CD83, CEACAM1, CEACAM5, CEACAM6, CEACAM7, CXCL1, CXCL10, CXCL11, CXCL2, CXCL3, CXCL9, DDX60, DHX58, DTX3L, DUSP1, EPSTI1, GBP1, GBP2,
GBP3, GBP5, GDF15, GMPR, HERC6, IFI35, IFI44, IFI44L, IFIH1, IFIT1, IFIT1B, IFIT2, IFIT3, IFITM2, IFITM3, IRF1, IRF9, ISG15, ISG20, LAMP3, LAP3, MX1, MX2, NMI, OASL,
PDZD2, PML, PNPT1, PSG1, PSG3, PSG4, PSG6, PSG7, PSG8, PSG9, RNF19B, RSAD2, RTP4, SAMD9L, SLFN5, SOCS1, SP100, SP110, TDRD7, TLR3, TRANK1, TRIM14, TRIM21, TRIM31, TRIM69,
UBE2L6, USP18, USP41P, XAF1
